MAP3K11 (mitogen-activated protein kinase kinase kinase 11)
Homo sapiens, KEA3, prePPI library

Content: binding partners predicted by PrePPI

Interacting proteins (1112):
SASH1, RPS6KL1, EIF2S1, PRKAG2, STAT5B, ADORA1, MAP4, LRP1, MYO7B, CD27, UBFD1, VCP, VAV3, BCL3, PKIA, SH3BP2, CCDC88C, MAP4K4, EPHA6, NLK, MAST3, GAB1, BMP4, F10, RAPGEF3,
DYRK1B, HSPA5, HDGF, MYOD1, PRRC2A, MAP4K3, EP300, BTRC, PRKACB, CDC6, RELA, BMP2, FAM110A, TYRO3, NRBP1, PIAS3, MAPK15, PPARGC1A, ELANE, TYK2, APP, AURKA, CCND1, OBSCN, STK38L,
POMK, EFNA1, ARHGEF12, YWHAG, NCF1C, CBLC, PTPN22, CDC25C, CDC42BPB, MAST2, NEK2, TUBGCP6, TSSK4, PRKACG, PPP5C, NRK, UBXN1, ISG15, NPR1, MEPCE, DAXX, MASTL, RPS6KB2, BAG1, TEX14,
GAK, MAP2K3, NF1, PKMYT1, DIPK1B, WASL, MAP2K6, ASCL1, SMAD1, CDK6, OTUD7B, SBK3, CTSG, SH3GLB1, STUB1, ARHGEF38, SH3D19, IRAK3, BAIAP2L1, POLR2A, AR, GIT1, MAPKBP1, RPS6KA3, ARHGAP42,
BMPR1A, BUB1B, PRKCA, PRKCZ, CAMK1D, TNS2, SNX11, MAP2K1, DISC1, EPHB1, HR, GADD45B, ARHGAP10, CD2AP, UBD, CDK2, CDH1, SH3PXD2B, VAV1, STRADA, BAX, DSTYK, LIMK2, DVL1, BABAM1,
PIM3, CCNB1, MYH9, SET, ESR2, MAP3K13, NOXO1, ILK, CASP10, EIF2AK1, DVL3, PRKG1, CUL1, CRYAA, KIF3A, FYB1, ARHGAP27, TNIK, DLG4, COPS5, PLK2, RASA1, FLNA, EIF2AK3, GUCY2C,
CDK12, KCNA5, SH3YL1, DNMT1, IRAK2, RAD23A, CCND2, DBNL, TEKT2, APOA1, BCAR1, GRB2, MAPK4, FEM1B, TMUB1, CMA1, SOS1, SHISA5, FLT4, F2R, SASH3, RUSC2, MAP3K21, RAPGEF1, YWHAE,
PTPN23, HRAS, MKNK1, PIK3R1, RBL2, TLK2, ARHGDIA, STAP2, MADD, TICAM1, EDN1, GAB2, AKT1S1, CLK3, LIMK1, STAT3, ARHGEF1, ANKS1A, TNNI3K, GRK1, PAK1, AHSG, SNCA, TRIM24, BMPR1B,
LYN, MAPK1, RYK, ITPR3, EGFR, AIFM1, RNF31, LRRK1, RAD51, BCR, HIPK1, HDAC1, HSF1, TTBK2, GSK3B, BRAF, GRIK2, VRK1, PFKL, ZMYND8, AXL, MNMIP1, SH3GL1, CDC23, ROR1,
FRS2, SOX2, TBCK, LATS1, PLK4, MOS, LCP2, KIF17, DOCK1, DDR2, TRIM27, NEK8, PAK4, PIN1, PTK7, PSTPIP1, ULK1, PSKH1, TXK, PLEKHG5, TRIB2, SRC, EPHA4, TRPM7, DOCK2,
LMTK3, SH3BP4, NUAK2, PTK2B, SPTA1, INPP5K, BRCA1, AAK1, CDK9, WNK2, EPHA7, BCL9L, CAMK2A, DAPK2, SH3RF2, NTRK3, USH1C, LSM10, BRD4, ARHGEF19, CHEK1, ARHGAP26, PSMD3, SGSM3, DGKK,
PRKG2, KIT, DYRK1A, TAOK2, SKIL, APAF1, MAP2K4, CDK5R1, CSNK1A1L, LIG4, SLK, FES, NCOR2, CSNK1G2, SMARCA4, CDC7, MOK, ABR, RPS6KA5, SUMO2, TRIM28, CDKL2, FOXO4, SIK1, CDK13,
NR1H2, ARHGAP4, HCLS1, NHSL3, SIN3A, SRF, FGFR1, PKN1, KSR1, TMUB2, CAMK4, CDK5, REPS2, NECTIN2, SRPK1, ACVR2A, PPP1R13L, PIM2, SF3A1, FLT1, TP73, MYC, PLEKHG2, ABI1, PSMD10,
MDM2, HCK, MAPK8IP1, STK35, RPS6KA1, ITGB3, CARD10, NLRP12, MAP3K19, PTK6, CTNNB1, RAD23B, MAX, SIK2, APC, LGALS9, MAK, SKP2, IGSF8, MACF1, HIPK4, IKBKB, ASAP2, NBN, CASP3,
TSSK2, ATG2A, DAG1, PHKG2, NRTN, DUSP9, MAP3K5, STK17A, DVL2, PDGFRB, PRKAR1B, NF2, MAP2K2, PRKAB1, SQSTM1, JUP, SH3TC1, EPHB2, H2AX, SCYL2, PSEN2, UBR2, CDC37, CDK15, CREBBP,
EPHB3, STK4, CCNE1, TP53, BCL2L1, TEC, OXSR1, TRIO, STAT6, MKNK2, PSMD1, SPRED2, PIGT, NFKBIB, CARD14, MAPKAPK2, FAAP100, MIB2, SCRIB, STK32B, SUPT6H, GRK2, YWHAZ, PRKCQ, PEX14,
MAPK3, STK24, TCF3, NFKB1, EPHA2, PIK3R2, ANKRD54, SLA2, MTOR, PLK3, IKBKG, MIDN, MAPRE1, ARHGEF18, SIRT1, CAMK1G, CAMK1, CLK2, STK40, FYN, CRKL, NCF1, CDK18, CDK7, NCF2,
SH3GLB2, MAST1, PINK1, SIK3, MYO3A, CDKN1B, RIN2, ERBB2, MEN1, CDKN2C, CCM2, ARHGEF4, MAPK8, BAIAP2L2, STAC3, SF3A2, PDPK1, STAT5A, PRSS1, TNFRSF11A, NCOR1, TTBK1, IRS2, KRAS, TRAF4,
DAPK3, PRKAA2, NTRK2, NCK2, SH3KBP1, ZAP70, TSSK3, SOCS1, IGF1, CDK14, NRARP, PAK6, TAF10, PSEN1, CCNT1, PTK2, PHETA1, DCLK1, PRSS3, SHANK3, ROR2, PRKD2, MAP2K7, ERBB4, PRAG1,
DLX1, SPAST, SEMA4C, PSMD4, CD81, PIAS1, CSF1R, SPEG, CD2BP2, FCHSD1, ANAPC2, IRAK1, MIA2, SLA, CDKN1A, GRB10, DGKD, NEK11, FGF2, PNKP, PCNX3, CDKN2A, BAG3, RUSC1, CAMTA2,
NEK3, TAOK3, ELMO3, MAP3K12, HGS, KMT2B, DFFA, RHOT2, CASK, FURIN, SPRED3, SORBS1, TRIM21, UBC, RHOG, KHDRBS1, EFS, NPHP1, HSPA4, CAV3, SGK1, ITGA4, SH2D3C, EVL, PARD3,
SH3PXD2A, TPX2, ENG, PRKAR2B, WNT16, RIPK4, DOCK4, TNFRSF1A, MAPK9, ARHGEF5, EPHB6, GPS2, USP4, MAPK14, ITGA5, SLC25A24, TP63, CSNK2A3, CNTROB, NFKBIA, TESK2, MLKL, GRAPL, CDK1, DAB2,
TFG, KLK5, EZR, ULK3, CC2D1A, MST1R, CAD, MAPK8IP3, PXN, BTK, STK3, STK11, CAMKV, SMAD7, NACC2, SUMO1, PLK1, KIF1C, VAV2, CAMKK2, EPHB4, TLR4, IRS1, TWNK, ZEB2,
MAPKAPK5, RIPK3, EGF, ERCC6, GRM1, FGFR2, DNMBP, BCL2, PPP1R16A, SOS2, NFKBID, CCNA2, TRAF2, PRMT2, NDST1, CDK11A, ASAP1, CSNK2A1, CLN3, HDAC4, PRKAG1, IRAK4, TRIP10, ARAF, ITGB2,
HCFC1, BARHL1, ACVR1C, ARHGEF2, EPHA5, HSP90AB1, AP2A1, SRMS, CDKL3, CUL3, AURKC, MAPK7, RPS6KC1, NRAS, TEK, EPS8, PLCG1, MAPKAPK3, EPHA3, AXIN1, SBK2, NRBP2, ARHGAP32, IQUB, FGD4,
VHL, CDK5R2, SAMD1, PPP6R1, TRIB3, INPP5D, MAP3K1, TCIRG1, NUAK1, PDPK2P, PPP2R1A, IL1B, STK32C, RB1, C5AR1, LPAR2, ARHGEF37, PDGFB, SIPA1, GABARAP, TAB1, UHMK1, SMAD3, PIK3AP1, PIK3CB,
CD74, LYZ, CX3CL1, RPS6KA6, PLG, RXRA, PRKCD, CDK4, MYLK, DUSP3, JAK2, BRSK2, PXK, TNK1, STK25, CUL7, RPS6KB1, TRIM5, VRK3, UBL4A, NCKIPSD, PRKD1, CCNG1, RHOA, PTPRF,
EIF4EBP1, CDC42EP5, CD28, CDK8, YWHAQ, TUBB4B, PTPA, PDE6H, RAC1, CCNP, STRADB, ASB6, NHSL1, PDCD4, MAP3K9, CASP6, PPP1R13B, CCNY, NTRK1, NEDD9, MAP3K10, INSR, ZFP36, INSRR, PSKH2,
NHERF1, MAPK10, PACSIN3, BMX, NEBL, TLR9, PRKAR2A, EYA3, MAVS, ANKAR, FGFR4, DGKZ, ARMC7, CSNK1E, TGM2, ATM, DCC, MARK3, CDC42BPG, MBD6, MAP3K20, LMTK1, GSK3A, NOD1, PTPN1,
STK17B, CSNK2B, MAP2K5, ULK4, CDKN1C, PSMD2, SMG5, SOCS3, NOTCH1, DLGAP4, FBXO46, HACD3, RB1CC1, CCNK, ANKRD52, MDFIC, UBQLN4, SHANK2, RIN3, NEK4, PTPRN, RBL1, IKBKE, RBCK1, VRK2,
NCF4, NUB1, ABL1, CIDEC, ACVR1B, CBX4, TNF, ZGPAT, AMFR, LYZL1, CSK, PKM, SERTAD1, TRAF1, GRK5, SFPQ, NR4A2, MAST4, SGK3, ARAP3, BLK, AKT1, NGF, DAPK1, NRG1,
EPHA10, ADRB2, NACC1, CST3, WNK3, CAMK2B, XYLT1, CBL, IRF3, TRIB1, CCNF, POLD1, MAP4K1, CRH, GFI1B, PCSK9, ITGA2, STAC, ARHGEF9, MDFI, MINK1, FER, PEBP1, NEK9, LCK,
DENND2B, PLCG2, SH2B2, PRKCE, MUL1, EIF2AK2, PML, FLT3, MAPK12, ZYX, RARA, PEAK1, GNAI2, CLK1, PIAS4, HIPK2, CILK1, CCND3, ITK, MYLK4, RET, DNAJC5, CABLES2, TESK1, FRK,
PKIG, PRKCH, KLK8, MASP2, MAPK6, ACVR1, TLR6, PRUNE2, PCSK6, TRAF6, PDE6G, GNB1, DOCK5, YWHAB, MYLK3, RAF1, STK38, TOR1AIP1, KIF3B, FGFR3, ARAP1, INPPL1, F12, MTBP, NLRP1,
RIPK1, PAK3, PPP1R18, IBTK, BIRC7, UBE2L3, LATS2, MAP3K4, SORBS3, CDK16, P2RX7, BID, ROCK1, F2, LTBR, BCCIP, SGK2, DMPK, ARHGEF26, CTTN, PYGO2, E2F1, MAPK8IP2, TLK1, INTS1,
GRK7, HERC2, ABI3, COQ8B, PIM1, RPS6KA4, SMURF1, SKI, CLK4, CD2, PRR12, HTT, AKT3, CAPN1, FZR1, PHKG1, MAP4K5, DRD2, FOXO1, PPP1R12C, MCF2L, DCTN1, BUB1, ARRB2, CDKL1,
MARK4, SYK, TAF1, MAP3K8, CDKN2D, TFAP4, CDT1, PRKCG, MAP3K3, CAMKK1, SBNO2, STAC2, E2F4, MIA, RASSF1, MAP3K14, SCYL1, CSNK1A1, ERN1, SH3RF1, GRK3, PKN3, FEM1A, HINFP, STAT1,
MLLT1, GRAP, GCHFR, ROCK2, SPHK2, TMEM102, PKIB, TIE1, ESR1, PRKCI, TGFBR2, RAD9A, MAP4K2, GADD45G, TGFB1, SH3BP1, SEPTIN9, CHUK, UBTD1, FADD, ARRB1, RIPK2, JAK1, ITSN2, KLC2,
CD8A, CDC123, ARID1A, PAK5, PRKN, WFS1, FASLG, TSC2, IGF1R, CDK20, ERBB3, SPTAN1, NFKBIL1, PLK5, CARTPT, BMPR2, MAP1LC3A, MAPK11, RPS6KA2, STK33, GRK6, CDKL5, NBR1, STKLD1, LRRK2,
TMEM214, RTEL1, PRKAA1, SKAP1, DNM2, SH2D1A, ACVR2B, SETD5, AMHR2, CACNA1A, NGEF, HDAC3, BAIAP2, MSN, MAP3K11, SNX33, ARHGAP17, MAP3K7, PTPN11, DUSP10, B2M, PRKY, GAB3, MEX3B, CSNK1D,
JUN, VEGFB, MARK2, EPHA8, CDK11B, STYK1, RTKN, MATK, EPHA1, HSP90AA1, GRAP2, TNK2, NEK6, RCC1, PAK2, KALRN, NCSTN, CAMK2G, CIC, RAD50, MYLK2, BMS1, LSM11, TGFBR1, BAG6,
USP39, EDA2R, CCAR2, AKT2, IL6ST, SF3B4, PHLDA3, GPS1, CLEC4G, GAB4, MAP1S, LMTK2, DLGAP1, SRCIN1, ABL2, MED12, MARK1, ADAM9, ALK, DDR1, SLX4, HGF, TRAF5, PRKACA, ARHGEF6,
FGR, CBLB, CDC25A, HDAC6, FCER1A, NCK1, JAK3, ATXN2L, MAP3K6, UNC93B1, ELOB, ARHGEF16, LTK, UBQLN1, ITSN1, CIT, BCL6, SUPT5H, PDGFRA, TGFB2, KDM6B, PRKCB, RGL3, SFN, TARBP2,
CDC42, AP2A2, ITCH, SPATA13, KIFAP3, TERF1, EML3, GAS2L1, PRKD3, KSR2, CDC27, HIPK3, ARHGEF7, PRKX, ERN2, ITGA1, CDK10, RTN4, MERTK, BORCS6, SH2D3A, SMAD6, KISS1R, CXCR4, YES1,
SHC1, CRK, MAP3K2, TLR3, IL6R, CSNK2A2, TTK, SHE, ERRFI1, SH2D5, EPS8L2, TNFSF11
